Compound: PD190192
Species: Homo sapiens
Database: Probes & Drugs

Targets (5):
- CYP2D6 (cytochrome P450 family 2 subfamily D member 6 (gene/pseudogene)): biochemical pActivity 5.54
- KCNE1 (potassium voltage-gated channel subfamily E regulatory subunit 1): cellular pActivity 4.98
- KCNH2 (potassium voltage-gated channel subfamily H member 2): cellular pActivity 5.31
- QRFPR (pyroglutamylated RFamide peptide receptor): cellular pActivity 7.16
- SCN5A (sodium voltage-gated channel alpha subunit 5): biochemical pActivity 4.99; cellular pActivity 4.99
